Organism: Sus scrofa
Source: Gene Ontology annotations
Aspect: biological process
Evidence codes: IEA electronic annotation; ISS sequence or structural similarity

Genes annotated directly (1):
- TSHR (thyroid stimulating hormone receptor): involved in, IEA; ISS

GO term: cellular response to thyrotropin-releasing hormone
Any process that results in a change in state or activity of a cell (in terms of movement, secretion, enzyme production, gene expression, etc.) as a result of a thyrotropin-releasing hormone (TRH) stimulus. TRH increases the secretion of thyroid-stimulating hormone by the anterior pituitary.
Identifier: GO:1905229
Synonyms: cellular response to protirelin
Parent terms: is a cellular response to peptide hormone stimulus; is a response to thyrotropin-releasing hormone
